Organism: Canis lupus familiaris
Source: Gene Ontology annotations
Aspect: molecular function
Evidence codes: IBA biological aspect of ancestor; IEA electronic annotation

Genes annotated directly (1):
- PTGS1 (prostaglandin-endoperoxide synthase 1): enables, IBA; IEA

Genes annotated directly: enables, IEA (15):
ALOXE3, PTGS2, BCO1, ALOX5, ALOX15B, ALOX12, ALOX15, LOC119871841, IDO1, CDO1, ALOX12B, IDO2, ADO, BCO2, RPE65

Further genes annotated to more specific terms (8):
- ADI1 (acireductone dioxygenase 1)
- ETHE1 (ETHE1 persulfide dioxygenase)
- HAAO (3-hydroxyanthranilate 3,4-dioxygenase)
- HGD (homogentisate 1,2-dioxygenase)
- HPD (4-hydroxyphenylpyruvate dioxygenase)
- HPDL (4-hydroxyphenylpyruvate dioxygenase like)
- PIR (pirin)
- TDO2 (tryptophan 2,3-dioxygenase)

GO term: oxidoreductase activity, acting on single donors with incorporation of molecular oxygen, incorporation of two atoms of oxygen
Catalysis of an oxidation-reduction (redox) reaction in which hydrogen or electrons are transferred from one donor, and two oxygen atoms is incorporated into a donor.
Identifier: GO:0016702
Parent terms: is a oxidoreductase activity, acting on single donors with incorporation of molecular oxygen; is a dioxygenase activity
Child terms with annotated genes: 3-hydroxyanthranilate 3,4-dioxygenase activity (1); beta-carotene 15,15'-dioxygenase activity (3); 4-hydroxyphenylpyruvate dioxygenase activity (2); arachidonate 5-lipoxygenase activity (1); arachidonate 12(S)-lipoxygenase activity (7); homogentisate 1,2-dioxygenase activity (1); L-tryptophan 2,3-dioxygenase activity (3); quercetin 2,3-dioxygenase activity (1); acireductone dioxygenase (Ni2+-requiring) activity (1); acireductone dioxygenase [iron(II)-requiring] activity (1); carotenoid dioxygenase activity (2); linoleate 13S-lipoxygenase activity (7); cysteine dioxygenase activity (1); indoleamine 2,3-dioxygenase activity (2); arachidonate 8(R)-lipoxygenase activity (1); cysteamine dioxygenase activity (1); sulfur dioxygenase activity (1); arachidonate 15-lipoxygenase activity (3); 4-hydroxymandelate synthase activity (1); beta,beta-carotene-9',10'-cleaving oxygenase activity (1); linoleate 9S-lipoxygenase activity (1)
